# KMS28BM HAEMATOPOIETIC AND LYMPHOID TISSUE

Organism: Homo sapiens
Source: Enrichr library Cancer Cell Line Encyclopedia
Set type: genes highly expressed in a cancer cell line relative to other lines
Resource: https://portals.broadinstitute.org/ccle/home

Genes (167):
ABCD2, ADAM22, ADGRE3, ALDH1L2, AMPD1, ANKRD18A, ARX, B4GALT3, BANK1, BHLHE22, BMP6, BMP8B, CALCRL, CATSPERD, CC2D2B, CCDC110, CCDC39, CD48, CLEC2B, CLECL1, CRISP1, CTNNA2, CUL1, CYP26A1, CYP2C19,
DCC, DEFB129, DENND1B, DERL3, DISP3, DMRT2, EDEM3, EIF2AK3, ETNPPL, EYS, FGFR3, FLNB-AS1, GABRB2, GABRG1, GABRQ, GAS2, GHDC, GNG7, GPRC5D, GPRIN3, GRM3, GUCY1A1, GUSBP11, GUSBP5, H2AC15,
HAX1, HBD, HRC, IGKC, IGLL3P, IGLV3-10, IL22RA2, IL6R, INHBE, INPP4A, INTS12, IRF4, ITM2A, JCHAIN, KCNK12, KRTCAP2, LCT, LEFTY2, LIME1, LINC00299, LINC02909, LOC100128374, LOC100129104, LOC100129726, LOC100287177,
LOC100287814, LOC100505760, LOC100505963, LOC100506312, LOC100506413, LOC100506777, LOC100507391, LOC100652904, LOC157273, LOC285548, LOC285819, LOC401463, LOC646762, LOC728537, LOC728723, LY9, MACROD2, MANEA, MAP3K19, MEI1, MFAP3L, MIR9-2HG, MMP16, MPP4, MTDH,
MYBPC2, MYOM2, MZB1, NAP1L2, NCAN, NKX3-2, NLRP9, NME9, NPBWR2, NPHS1, NRG3, NSD2, OR1F2P, PAQR6, PARM1, PDZRN4, PHKA1-AS1, PIM2, PLD4, PRDM1, PRDM13, PRSS1, PRSS3P2, PTP4A3, RAB33A,
RAB36, RELN, RNASE11, RNF103, RORA, RTL5, SCGB1D1, SEL1L, SELPLG, SF3B2, SLAMF7, SLC22A9, SLC25A42, SMCR5, SNX18, SPANXA2-OT1, SPINK2, SRPRB, STAP1, STK17B, TAAR9, TAKR, TENT5C, TEX14, TKTL2,
TLCD5, TLR7, TMEM207, TMEM74B, TNFRSF17, TNFRSF18, TOR2A, TP53INP1, TSHR, TTN, TXNDC11, UBE2QL1, UNC13C, USP2, WFDC8, ZBP1, ZC2HC1B
